# nonsyndromic congenital nail disorder 4

Organism: Homo sapiens
Source: DISEASES (Jensen lab), knowledge channel; confidence from 1 to 5

A nonsyndromic congenital nail disorder that is characterized by complete absence or severe hypoplasia of all fingernails and toenails without significant bone anomalies, and that has material basis in homozygous or compound heterozygous mutation in the R-spondin-4 gene on chromosome 20p13.

Genes annotated directly (1):
- RSPO4 (R-spondin 4): confidence 5, MedlinePlus

Identifier: DOID:0080082
Synonyms: Anonychia; ANONYCHIA/HYPONYCHIA CONGENITA; anonychia congenita; ANONYCHIA TOTALIS; Hyponychia congenita; NDNC4
Parent terms: is a autosomal recessive disease; is a nonsyndromic congenital nail disorder
